Disease: rhizomelic chondrodysplasia punctata, type 2
Species: Homo sapiens
Database: GenCC gene-disease validity submissions
Identifier: MONDO:0100273

Genes (1):
- GNPAT (glyceronephosphate O-acyltransferase): definitive (autosomal recessive, ClinGen) PMID:8685243 PMID:9090381; supportive (autosomal recessive, Orphanet) PMID:21990100
